Organism: Rattus norvegicus
Source: miEAA, miRWalk GO mature

microRNAs (4):
rno-miR-221-3p, rno-miR-18a-5p, rno-miR-222-3p, rno-miR-124-3p

microRNA set: GO0030544 hsp70 protein binding
